Set: GOBP_POSITIVE_REGULATION_OF_CANONICAL_NF_KAPPAB_SIGNAL_TRANSDUCTION
Species: Homo sapiens
Database: MSigDB 2026.2.Hs, GO biological process
Description: positive regulation of canonical NF-kappaB signal transduction
Exact source: GO:0043123

Members (227):
ADIPOQ, AJUBA, AKAP13, ALPK1, ANKRD17, APOL3, ATP2C1, BCL10, BIRC2, BIRC3, BRD4, BST2, BTK, C18orf32, CAMK2A, CANT1, CARD10, CARD11, CARD14, CARD16, CARD9, CASP1, CASP10, CASP8, CAV1,
CC2D1A, CCDC22, CCL19, CCL21, CCR7, CD36, CD40, CD40LG, CD74, CFLAR, CHUK, CLEC4D, CLEC6A, CLEC7A, CTH, CUL1, CX3CL1, CX3CR1, CXXC5, DAB2IP, DDRGK1, DDX1, DDX21, DHX15, DHX36,
ECM1, ECT2, EDA, EDA2R, EDAR, EIF2AK2, ERC1, F2R, F2RL1, FADD, FASLG, FBXW11, FKBP1A, FLNA, FLOT1, FLOT2, GAPDH, GJA1, GOLT1B, GPHRA, HMOX1, HSPA1A, HSPA1B, HTR2B, HUWE1,
IFIT5, IKBKB, IKBKE, IKBKG, IL1A, IL1B, IL1R1, IL1RAP, ILK, INAVA, INS, INSR, IRAK1, IRAK1BP1, IRAK2, IRAK3, IRAK4, IRF3, JMJD8, LAMTOR5, LGALS1, LGALS9, LIMS1, LITAF, LPAR1,
LRRC19, LTA, LTB, LTBR, LTF, LURAP1, LURAP1L, MALT1, MAP3K13, MAP3K3, MAP3K7, MAVS, MIB2, MID2, MIER1, MTDH, MUL1, MYD88, NAMPT, NDFIP1, NDFIP2, NEK6, NFAT5, NOD1, NOD2,
NR2C2, NUP62, PARP1, PBLD, PELI1, PELI2, PIM2, PINK1, PLCG2, PLEKHG5, PLK2, PPM1A, PPP5C, PRDX3, PRKCB, PRKD1, PRKN, PRL, PSMA6, PYCARD, RBCK1, RBX1, REL, RELA, RHOA,
RHOC, RIPK1, RIPK2, RNF31, ROR1, S100A12, S100A13, S100A4, S100B, SECTM1, SHARPIN, SHISA5, SLC20A1, SLC35B2, SLC44A2, SLCO3A1, STAT3, STING1, TAB2, TAB3, TBK1, TERF2IP, TFG, TFRC, TGFB1,
TICAM1, TICAM2, TIFA, TIFAB, TIRAP, TLR2, TLR3, TLR4, TLR6, TLR7, TLR8, TLR9, TMED4, TMEM101, TMEM9B, TNF, TNFRSF10B, TNFRSF11A, TNFRSF19, TNFRSF1A, TNFSF10, TNFSF11, TNFSF14, TNFSF15, TNIP2,
TRADD, TRAF1, TRAF2, TRAF3IP2, TRAF5, TRAF6, TRIM13, TRIM22, TRIM25, TRIM32, TRIM38, TRIM5, TRIM52, TRIM62, TRIM8, TSPAN6, UBD, UBE2N, UBE2V1, UNC5CL, VAPA, VEGFA, WLS, XIAP, ZC3HAV1,
ZDHHC13, ZDHHC17
